nucleocytoplasmic carrier activity
Candida albicans SC5314, Gene Ontology annotations

Binding to and carrying a cargo between the nucleus and the cytoplasm by moving along with the cargo. The cargo can be either a RNA or a protein.

Identifier: GO:0140142
Synonyms: nucleocytoplasmic importin/exportin activity
Parent terms: is a molecular carrier activity
Child terms with annotated genes: nuclear export signal receptor activity (3); nuclear import signal receptor activity (11)
Aspect: molecular function
Evidence codes: IBA biological aspect of ancestor; IEA electronic annotation

Genes annotated directly (2):
- CAALFM_C500150CA (karyopherin alpha): enables, IEA; IBA
- NUP49 (FG-nucleoporin): enables, IEA; IBA

Genes annotated directly: enables, IBA (7):
CAALFM_C102240WA, CAALFM_C105630CA, CAALFM_C405180CA, CAALFM_C205270WA, NUP159, CAALFM_C306440WA, CAALFM_C108110WA

Further genes annotated to more specific terms (9):
- KAP120 (Kap120p)
- CRM1 (exportin)
- NMD5 (Nmd5p)
- CAALFM_C202720WA (uncharacterized protein)
- CAALFM_C700340CA (uncharacterized protein)
- MSN5 (karyopherin)
- CAALFM_C107690CA (importin-alpha export receptor)
- CAALFM_CR08330WA (uncharacterized protein)
- NTF2 (Ran GTPase-binding protein)
